Organism: Homo sapiens
Source: Probes & Drugs

Targets (51):
- AKT1 (AKT serine/threonine kinase 1): biochemical pActivity 6.16
- AKT2 (AKT serine/threonine kinase 2): inhibitor; biochemical pActivity 5.66
- AKT3 (AKT serine/threonine kinase 3): inhibitor; biochemical pActivity 5.8
- AURKA (aurora kinase A): biochemical pActivity 6.3
- AURKB (aurora kinase B): biochemical pActivity 6.1
- CAMK2B (calcium/calmodulin dependent protein kinase II beta): biochemical pActivity 5.1
- CDC42BPA (CDC42 binding protein kinase alpha): biochemical pActivity 6.8
- CDC7 (cell division cycle 7): biochemical pActivity 7.1
- CDK2 (cyclin dependent kinase 2): biochemical pActivity 5.78
- CLK4 (CDC like kinase 4): biochemical pActivity 6.2
- DAPK3 (death associated protein kinase 3): biochemical pActivity 6.3
- FLT3 (fms related receptor tyrosine kinase 3): biochemical pActivity 5.8
- FLT4 (fms related receptor tyrosine kinase 4): biochemical pActivity 5.5
- GRK2 (G protein-coupled receptor kinase 2): inhibitor; biochemical pActivity 5.83
- GSK3A (glycogen synthase kinase 3 alpha): biochemical pActivity 6.6
- GSK3B (glycogen synthase kinase 3 beta): biochemical pActivity 7.2
- HIPK2 (homeodomain interacting protein kinase 2): biochemical pActivity 6.1
- HIPK4 (homeodomain interacting protein kinase 4): biochemical pActivity 5.3
- LCK (LCK proto-oncogene, Src family tyrosine kinase): biochemical pActivity 5.6
- LRRK2 (leucine rich repeat kinase 2): biochemical pActivity 5.54
- MAP4K5 (mitogen-activated protein kinase kinase kinase kinase 5): biochemical pActivity 5.8
- MARK2 (microtubule affinity regulating kinase 2): biochemical pActivity 5.9
- MARK3 (microtubule affinity regulating kinase 3): biochemical pActivity 5.8
- MKNK2 (MAPK interacting serine/threonine kinase 2): biochemical pActivity 6.2
- NQO1 (NAD(P)H quinone dehydrogenase 1): inhibitor; biochemical pActivity 6.76
- PIM1 (Pim-1 proto-oncogene, serine/threonine kinase): biochemical pActivity 6.5
- PIM3 (Pim-3 proto-oncogene, serine/threonine kinase): biochemical pActivity 5.8
- PKN2 (protein kinase N2): inhibitor; biochemical pActivity 5.73
- PLK4 (polo like kinase 4): biochemical pActivity 6.5
- PRKACA (protein kinase cAMP-activated catalytic subunit alpha): biochemical pActivity 7.5
- PRKCD (protein kinase C delta): biochemical pActivity 8.3
- PRKCG (protein kinase C gamma): biochemical pActivity 6.6
- PRKCI (protein kinase C iota): inhibitor; biochemical pActivity 5.71
- PRKCZ (protein kinase C zeta): biochemical pActivity 7.6
- PRKD2 (protein kinase D2): biochemical pActivity 5.7
- PRKD3 (protein kinase D3): biochemical pActivity 5.6
- PRKG1 (protein kinase cGMP-dependent 1): inhibitor; biochemical pActivity 7.15
- PRKG2 (protein kinase cGMP-dependent 2): biochemical pActivity 7.4
- PRKX (protein kinase cAMP-dependent X-linked catalytic subunit): biochemical pActivity 7.3
- ROCK1 (Rho associated coiled-coil containing protein kinase 1): inhibitor; biochemical pActivity 8.8; cellular pActivity 8.1
- ROCK2 (Rho associated coiled-coil containing protein kinase 2): inhibitor; biochemical pActivity 8.4
- RPS6KA1 (ribosomal protein S6 kinase A1): biochemical pActivity 6.88
- RPS6KA3 (ribosomal protein S6 kinase A3): biochemical pActivity 7.4
- RPS6KA5 (ribosomal protein S6 kinase A5): biochemical pActivity 7.26
- RPS6KB1 (ribosomal protein S6 kinase B1): inhibitor; biochemical pActivity 6.14
- SGK2 (serum/glucocorticoid regulated kinase 2): biochemical pActivity 6.7
- SLK (STE20 like kinase): biochemical pActivity 5.8
- SRPK1 (SRSF protein kinase 1): biochemical pActivity 5.1
- STK17A (serine/threonine kinase 17a): biochemical pActivity 6.8
- TSSK1B (testis specific serine kinase 1B): biochemical pActivity 7.3
- TTN (titin): inhibitor; biochemical pActivity 6.41

Compound: GSK-269962A
